microRNA set: intracellular pH reduction (GO:0051452)
Species: Mus musculus
Database: miEAA, GO Annotations indirect mature

microRNAs (7):
- mmu-miR-3097-5p
- mmu-miR-9-5p
- mmu-miR-26a-5p
- mmu-miR-27a-3p
- mmu-miR-875-3p
- mmu-miR-136-5p
- mmu-miR-149-5p
